Set: PMC8226033-Table 8.XLSX-BP-Down-Unnamed 18
Species: Homo sapiens
Database: Enrichr library Rummagene signatures
Study: PMC8226033
Set type: gene sets mined from supplementary tables of open-access papers
Resource: https://rummagene.com/

Labelled down (99):
- RPL34 (ribosomal protein L34)
- RPS26 (ribosomal protein S26)
- RPL9 (ribosomal protein L9)
- RPS28 (ribosomal protein S28)
- RPL12 (ribosomal protein L12)
- ZFAND2B (zinc finger AN1-type containing 2B)
- RPS27 (ribosomal protein S27)
- RPS27A (ribosomal protein S27a)
- RPLP0 (ribosomal protein lateral stalk subunit P0)
- RPS23 (ribosomal protein S23)
- RPL3 (ribosomal protein L3)
- RPSA (ribosomal protein SA)
- RPL14 (ribosomal protein L14)
- RPS10 (ribosomal protein S10)
- SSR1 (signal sequence receptor subunit 1)
- RPL5 (ribosomal protein L5)
- RPS18 (ribosomal protein S18)
- RPL36A (ribosomal protein L36a)
- RPS8 (ribosomal protein S8)
- RPL26 (ribosomal protein L26)
- RPL26L1 (ribosomal protein L26 like 1)
- TRAM1L1 (translocation associated membrane protein 1 like 1)
- SEC61A1 (SEC61 translocon subunit alpha 1)
- RPLP1 (ribosomal protein lateral stalk subunit P1)
- RPL7 (ribosomal protein L7)
- SEC62 (SEC62 preprotein translocation factor)
- RPS3 (ribosomal protein S3)
- RPL23 (ribosomal protein L23)
- RPL31 (ribosomal protein L31)
- RPL38 (ribosomal protein L38)
- SSR2 (signal sequence receptor subunit 2)
- RPL35A (ribosomal protein L35a)
- SEC61B (SEC61 translocon subunit beta)
- RPS17 (ribosomal protein S17)
- RPL17 (ribosomal protein L17)
- RPS15A (ribosomal protein S15a)
- SRP68 (signal recognition particle 68)
- RPL36 (ribosomal protein L36)
- SRPRA (SRP receptor subunit alpha)
- SEC61A2 (SEC61 translocon subunit alpha 2)
- RPL29 (ribosomal protein L29)
- RPL15 (ribosomal protein L15)
- RPLP2 (ribosomal protein lateral stalk subunit P2)
- RPL10A (ribosomal protein L10a)
- RPL13 (ribosomal protein L13)
- RPL39 (ribosomal protein L39)
- RPS26P11 (ribosomal protein S26 pseudogene 11)
- RPS2 (ribosomal protein S2)
- RPS9 (ribosomal protein S9)
- RPL37A (ribosomal protein L37a)
- RPL24 (ribosomal protein L24)
- UBA52 (ubiquitin A-52 residue ribosomal protein fusion product 1)
- SRP19 (signal recognition particle 19)
- RPL27 (ribosomal protein L27)
- RPS6 (ribosomal protein S6)
- RPL23A (ribosomal protein L23a)
- RPS3A (ribosomal protein S3A)
- RPS20 (ribosomal protein S20)
- TRAM1 (translocation associated membrane protein 1)
- RPL4 (ribosomal protein L4)
- RPS24 (ribosomal protein S24)
- RPL7A (ribosomal protein L7a)
- RPS19 (ribosomal protein S19)
- SRP14 (signal recognition particle 14)
- RPL13A (ribosomal protein L13a)
- RPS13 (ribosomal protein S13)
- RPS5 (ribosomal protein S5)
- RPS29 (ribosomal protein S29)
- RPL37 (ribosomal protein L37)
- RPS25 (ribosomal protein S25)
- RPL32 (ribosomal protein L32)
- TRAM2 (translocation associated membrane protein 2)
- SRP72 (signal recognition particle 72)
- SSR3 (signal sequence receptor subunit 3)
- RPLP0P6 (ribosomal protein lateral stalk subunit P0 pseudogene 6)
- RPS7 (ribosomal protein S7)
- RPS21 (ribosomal protein S21)
- RPL30 (ribosomal protein L30)
- RPS4X (ribosomal protein S4 X-linked)
- SRP9 (signal recognition particle 9)
- RPL22 (ribosomal protein L22)
- RPL27A (ribosomal protein L27a)
- RPL18A (ribosomal protein L18a)
- RPS15 (ribosomal protein S15)
- RPL19 (ribosomal protein L19)
- RPL28 (ribosomal protein L28)
- RPL8 (ribosomal protein L8)
- RPL18 (ribosomal protein L18)
- RPS16 (ribosomal protein S16)
- ARL6IP1 (ARL6 interacting reticulophagy regulator 1)
- RPS11 (ribosomal protein S11)
- SEC63 (SEC63 protein translocation regulator)
- RPL37AP8 (ribosomal protein L37a pseudogene 8)
- RPL21 (ribosomal protein L21)
- RPS12 (ribosomal protein S12)
- RPSA2 (ribosomal protein SA 2)
- RPS14 (ribosomal protein S14)
- SRP54 (signal recognition particle 54)
- RPL11 (ribosomal protein L11)
